# LAMP1

Organism: Homo sapiens
Source: miEAA, NPInter mature

microRNAs (41):
- hsa-miR-103a-2-5p
- hsa-miR-107
- hsa-miR-1224-3p
- hsa-miR-1227-3p
- hsa-miR-1265
- hsa-miR-130a-3p
- hsa-miR-1323
- hsa-miR-143-3p
- hsa-miR-1827
- hsa-miR-186-3p
- hsa-miR-204-5p
- hsa-miR-211-5p
- hsa-miR-23a-3p
- hsa-miR-23b-3p
- hsa-miR-297
- hsa-miR-3149
- hsa-miR-3160-3p
- hsa-miR-3166
- hsa-miR-3174
- hsa-miR-3183
- hsa-miR-3188
- hsa-miR-320a-3p
- hsa-miR-320b
- hsa-miR-320c
- hsa-miR-320d
- hsa-miR-378a-5p
- hsa-miR-4281
- hsa-miR-4326
- hsa-miR-4458
- hsa-miR-4500
- hsa-miR-493-3p
- hsa-miR-510-5p
- hsa-miR-516b-3p
- hsa-miR-518c-3p
- hsa-miR-545-3p
- hsa-miR-548q
- hsa-miR-586
- hsa-miR-615-3p
- hsa-miR-642a-5p
- hsa-miR-651-5p
- hsa-miR-9-3p
